# phagolysosome (GO:0032010)

Organism: Homo sapiens
Source: miEAA, GO Annotations indirect mature

microRNAs (16):
hsa-miR-124-3p, hsa-miR-128-3p, hsa-miR-129-5p, hsa-miR-192-3p, hsa-miR-20b-3p, hsa-miR-2467-3p, hsa-miR-3125, hsa-miR-3137, hsa-miR-335-5p, hsa-miR-3916, hsa-miR-5007-5p, hsa-miR-6812-3p, hsa-miR-6847-5p, hsa-miR-6859-5p, hsa-miR-8055, hsa-miR-922
